homocitrate synthase activity
Schizosaccharomyces pombe, Gene Ontology annotations

Catalysis of the reaction: 2-oxoglutarate + acetyl-CoA + H2O = CoA + H+ + homocitrate.

Identifier: GO:0004410
Parent terms: is a acyltransferase activity, acyl groups converted into alkyl on transfer
Aspect: molecular function
Evidence codes: IBA biological aspect of ancestor; IDA direct assay; IEA electronic annotation; IMP mutant phenotype

Genes annotated directly (1):
- lys4 (homocitrate synthase): enables, IMP PMID:16299000; IDA PMID:19776021; IDA (part of L-lysine biosynthetic process) PMID:20089861; IEA; 1 more
